Compound: Dabrafenib
Species: Homo sapiens
Database: DSigDB
Evidence: approved drug, PubChem bioassay activity

Targets (1):
- TGFBR1 (transforming growth factor beta receptor 1): IC50 3.7 uM
